# PMC6824249-supp Mcs.A004580 Supplemental Tables.docx-0-ACVR1 ACVR1

Organism: Homo sapiens
Source: Enrichr library Rummagene kinases
Set type: gene sets mined from supplementary tables of open-access papers
Resource: https://rummagene.com/

Genes (59):
- AMER1 (APC membrane recruitment protein 1)
- ARID1A (AT-rich interaction domain 1A)
- AXIN2 (axin 2)
- BCL2L12 (BCL2 like 12)
- BRCA1 (BRCA1 DNA repair associated)
- CCND2 (cyclin D2)
- CDC73 (cell division cycle 73)
- CDKN1B (cyclin dependent kinase inhibitor 1B)
- CHD4 (chromodomain helicase DNA binding protein 4)
- COL1A1 (collagen type I alpha 1 chain)
- CSF3R (colony stimulating factor 3 receptor)
- CYLD (CYLD lysine 63 deubiquitinase)
- DICER1 (dicer 1, ribonuclease III)
- DUSP6 (dual specificity phosphatase 6)
- ELF3 (E74 like ETS transcription factor 3)
- ELOC (elongin C)
- EMSY (EMSY transcriptional repressor, BRCA2 interacting)
- EPHB1 (EPH receptor B1)
- ERG (ETS transcription factor ERG)
- FANCF (FA complementation group F)
- FGF14 (fibroblast growth factor 14)
- FLT4 (fms related receptor tyrosine kinase 4)
- GLI2 (GLI family zinc finger 2)
- GRIN2A (glutamate ionotropic receptor NMDA type subunit 2A)
- HEY1 (hes related family bHLH transcription factor with YRPW motif 1)
- HRAS (HRas proto-oncogene, GTPase)
- IGF1R (insulin like growth factor 1 receptor)
- IL2RB (interleukin 2 receptor subunit beta)
- JAK1 (Janus kinase 1)
- KDM6A (lysine demethylase 6A)
- KMT2B (lysine methyltransferase 2B)
- LZTR1 (leucine zipper like post translational regulator 1)
- MAP3K2 (mitogen-activated protein kinase kinase kinase 2)
- MDM4 (MDM4 regulator of p53)
- MITF (melanocyte inducing transcription factor)
- MSH6 (mutS homolog 6)
- MYCN (MYCN proto-oncogene, bHLH transcription factor)
- NCOA3 (nuclear receptor coactivator 3)
- NIPBL (NIPBL cohesin loading factor)
- NT5C2 (5'-nucleotidase, cytosolic II)
- PAK1 (p21 (RAC1) activated kinase 1)
- PHF6 (PHD finger protein 6)
- PLCB4 (phospholipase C beta 4)
- PPM1D (protein phosphatase, Mg2+/Mn2+ dependent 1D)
- PRKAR1A (protein kinase cAMP-dependent type I regulatory subunit alpha)
- PTK2B (protein tyrosine kinase 2 beta)
- RAC1 (Rac family small GTPase 1)
- RARA (retinoic acid receptor alpha)
- SF3B1 (splicing factor 3b subunit 1)
- SMAD3 (SMAD family member 3)
- SMO (smoothened, frizzled class receptor)
- SOX9 (SRY-box transcription factor 9)
- SPTA1 (spectrin alpha, erythrocytic 1)
- TLR4 (toll like receptor 4)
- TRAF3 (TNF receptor associated factor 3)
- TSHZ3 (teashirt zinc finger homeobox 3)
- VEGFA (vascular endothelial growth factor A)
- XPO1 (exportin 1)
- ZNF217 (zinc finger protein 217)

Study: PMC6824249
